GO term: osmosensory signaling pathway
Species: Escherichia coli K-12
Database: Gene Ontology annotations
Description: The series of molecular signals initiated in response to osmotic change.
Identifier: GO:0007231
Synonyms: osmolarity sensing; osmolarity sensing signaling pathway; osmolarity sensing signalling pathway; osmosensory signal transduction; osmosensory signalling pathway; signal transduction during osmotic stress
Parent terms: is a intracellular signal transduction; is a cellular response to osmotic stress
Child terms with annotated genes: osmosensory signaling via phosphorelay pathway (2)
Aspect: biological process
Evidence codes: IBA biological aspect of ancestor; IDA direct assay; IMP mutant phenotype

Genes annotated directly (2):
- proP (osmolyte:H(+) symporter ProP): involved in, IDA PMID:15476391; IBA
- proQ (RNA chaperone ProQ): involved in, IMP PMID:15476391

Further genes annotated to more specific terms (2):
- glrK (histidine kinase GlrK)
- phoQ (sensor histidine kinase PhoQ)
